Organism: Candida tropicalis MYA-3404
Source: Gene Ontology annotations
Aspect: biological process
Evidence codes: IEA electronic annotation

Genes annotated directly (1):
- LKH1 (bifunctional aminopeptidase/epoxide hydrolase): acts upstream of or within, IEA

GO term: leukotriene biosynthetic process
The chemical reactions and pathways resulting in the formation of leukotriene, a pharmacologically active substance derived from a polyunsaturated fatty acid, such as arachidonic acid.
Identifier: GO:0019370
Synonyms: leukotriene anabolism; leukotriene biosynthesis; leukotriene formation; leukotriene synthesis
Parent terms: is a leukotriene metabolic process; is a icosanoid biosynthetic process
